Organism: Bos taurus
Source: Gene Ontology annotations
Aspect: cellular component
Evidence codes: IBA biological aspect of ancestor; IEA electronic annotation

Genes annotated directly (2):
- TGFBRAP1 (transforming growth factor beta receptor associated protein 1): part of, IEA; IBA
- VPS33B (VPS33B late endosome and lysosome associated): part of, IBA

Genes annotated directly: part of, IEA (4):
VPS33A, VPS11, VPS8, VPS16

GO term: CORVET complex
A multimeric protein complex that acts as an endosomal tethering complex (CORVET = class C core vacuole/endosome tethering) by cooperating with Rab GTPases to capture endosomal vesicles and trap them prior to the action of SNAREs; the complex is involved in endo-lysosomal biogenesis and required for transport between endosome and vacuole. The Saccharomyces cerevisiae complex contains Vps8p, Vps3p, Pep5p, Vps16p, Pep3p, and Vps33p.
Identifier: GO:0033263
Parent terms: is a vesicle tethering complex; part of endosome
